SCML2 (Scm polycomb group protein like 2) (part 1 of 3)
Homo sapiens, GTRD 20.06

Method: at least one ChIP-seq meta-cluster of the factor in the promoter, -1000 to +100 bp from the transcription start site

Bound genes (9075):
NAE1, TWF2, AGTR1, ENSG00000241043, TRIM47, AP3M2, AL590438.1, SERINC4, GPR63, BRPF1, YWHAQ, CYP1B1-AS1, TRPC3, LDLRAD4, KAZALD1, ENSG00000246889, CDYL-AS1, ENSG00000253653, ENSG00000234713, DDX17, SART1, GTPBP6, RIIAD1, OCLN, INPP5F,
NUCB1, AL161645.1, TMEM121, BDKRB2, ANKRD23, CAMKMT, ENSG00000239523, SHC4, TMEM255B, SLC25A22, GPC1-AS1, FDFT1, AXL, RAD51C, AC100835.1, GKAP1, GPS1, RHOXF1P1, RBP2, DYSF, SYS1-DBNDD2, DNAAF1, ENSG00000272277, DENND5B-AS1, ENSG00000229485,
FBXO27, CIAO2A, SERHL2, ENSG00000260318, CDK6-AS1, PKN3, ENSG00000258311, GNL1, UBE2M, AC008870.1, RNF166, TMEM18, OAZ1, SLC35A4, RNF150, TRPM7, THAP9-AS1, FBXO31, PDE7B-AS1, AP002807.1, LCOR, PDLIM5, MILIP, MARCHF10-DT, NRBF2,
INTS3, B4GAT1-DT, ENSG00000197182, CTTNBP2, AL353803.2, LOC124901194, ENSG00000164053, AC145423.3, ENSG00000258457, PMS2P4, SMC6, TUBB6, NME1, VPS13A-AS1, RNU6ATAC, ENSG00000232334, HLA-C, C1RL-AS1, ADARB1, NAA80, PGS1, RGS9, SLC46A1, RPL18AP3, ASB13,
SLC25A45, STX16-NPEPL1, MORN3, TULP3, MKRN1, WDFY1, HEXIM2, IRF7, PAM, AC008622.2, ADARB2, HRAS, KRT10-AS1, LMF2, TMEFF2, DUSP1, CSAD, LOXL1-AS1, ATP6V0E2-AS1, ZNF335, ACKR5, SLMAP, MRPL20, FLRT3, RNA5SP18,
MYOG, RFXANK, EXO1, ZBTB11-AS1, LYPD5, LUC7L3, ENSG00000273249, ACAP3, LINC02777, CEP78, RBBP5, RAB33B, DARS1, DPYSL5, RFC2, AL022157.1, RNF187, MTMR11, RBM20, H1-4, PPP1R3E, LINC01750, AL390816.2, RHEB, CALCR,
ATP5PO, TBXAS1, CNIH1, HCG9, RNF31, ADGRV1, SFTPB, RAD50, NOC2L, ENSG00000279617, LOC105374971, XRCC1, MFSD1, DENND1C, MRPS11, ZNF518A, MIR7-3HG, RHBDF1P1, AKAIN1, PYCR2, SNAP47, H4C4, TMEM127, NDUFB11, RPRD1A,
GUCY1B1, RNPS1, ENSG00000267858, FOXI2, EGLN2, ENSG00000235159, MRPL13, ENSG00000235695, LRP12, MIR17HG, ISG15, AC008438.2, ENSG00000257718, EIF2A, RCBTB1, S100A11, GLOD4, LAMC3, KCNJ4, ZFP64, MYL5, UBE2E3, IDH3G, ENSG00000250644, MAP1B,
JAK3, JUN, TMEM105, AC008572.1, AC093072.1, VSIR, AC005906.2, P2RX4, RELN, ZNF622, AL606760.2, EFTUD2, EML2, USP7, RMND5B, MCM4, RPL26L1-AS1, FBXO28, ESRRB, FBXL14, SYNGR2, GALNTL6, CLCN7, HEXA-AS1, LCN12,
LSP1, AC118553.1, ENSG00000259685, MIR4470, TBC1D9B, MINK1, LRP8, ACAD9, YTHDF2, EFNA5, CCNG2, AC007656.2, NUF2, SUMO3, ENSG00000111850, MTG2, CUEDC2, AL807752.3, DPEP1, LINC00652, MIR6879, AL031665.2, LRRC23, CLUH, MAPK11,
H2BC4, CCT6P1, ASCC3, BRI3, PYM1, LOC124903931, BAG3, SNORD83A, IFT88, NHP2, RUVBL2, LOC124900217, RBM48, NOL3, EIF3L, TTYH2, ENSG00000268858, MTFR1L, SLK, AC135507.1, PROSER2-AS1, MRPS16, WDR37, SPINT2, AL359711.2,
KPNA4P1, HIF3A, IQCH-AS1, ATAT1, SESTD1, PSMA6, ACTG1P14, CNTD1, SLC9A1, CCDC88C-DT, ZNF428, MCHR1, TIRAP, NEU4, ENSG00000267409, MIR6795, PGAM5, TMEM45A, DIMT1, NDUFS2, LEMD1, SNORA24B, TSPEAR-AS1, DAD1, ENSG00000255513,
AMFR, VENTX, NOTUM, PSMB3, FZD7, LRSAM1, PLCD3, ATP1A1-AS1, USP20, ENSG00000269352, ZIC5, ZFP30, ZNF740, SNORD104, CCNL2, NFE2L1-DT, HPS3, ZHX2, DOCK5, CTPS2, PKN2, MADD, PSMD14-DT, BSG, IFNAR2,
NDST1, ENSG00000226419, BMPR2, SH2D3C, TBC1D22A, SCARNA11, COPE, TSR2, GOLGA3, PMS2P3, SLC19A1, TRIM25, DOK1, TSNAX-DT, WDR25, ENSG00000215452, EIF3I, KLK6, DDIT3, HPCA, MRPL27, ENSG00000232298, CFAP184-OT1, SLC45A2, C1QTNF2,
GRIP2, PCDH8, ENSG00000230124, ENSG00000250853, SLCO5A1-AS1, DGAT2-DT, PLXND1, TXNDC5, LDB1, FXYD3, AL357033.1, U47924.2, MIR770, PRTG, TUB, SPOCK1, ENSG00000230865, LRIG3, SNORD10, PANK3, LANCL2, ITGB3BP, LINGO1, PSMD14, TOR1AIP2,
ENSG00000267477, UBR2, LRRN2, WNT4, DCK, ATXN2L, NDUFV2, SYPL1, PDE6D, ADGRL1, MTX1, RHCE, PLXNA4, PGR, KIAA1671, SLC5A5, LONRF3, ENSG00000225720, ENSG00000272146, RASGRF2, PC, RPS14, BABAM1, LINC03235, SNRNP200,
CCNE1, ATP5F1E, PDE4D-AS1, ARHGAP36, GMEB2, HBS1L, CREG2, RPS18, PRKACB, LOC124903523, SURF2, MEST, AGBL5, PAFAH2, ZNF710, MIR6730, ENSG00000250264, COA3, C2orf92, HDDC3, PFDN6, SLC13A4, RTN4, MINPP1, KLHL17,
RPS6KB1, CHRNA7, CDK18, ENSG00000218283, PRODHLP, PIEZO2, CFAP184, ODAD1, ENSG00000272459, TNFRSF25, COMMD3-BMI1, CAPN10, PSMD13, SNUPN, MYMK, SCN9A, ZAP70, MISP, ENSG00000245904, HTR1A, CDKN1A, ADPRS, RPL24, NDUFA3, LLGL2,
DPH1, ATF3, MDGA1, ENSG00000213785, TJP3, GLIS1, STARD8, RNF123, DUT-AS1, CNTFR, GTPBP1, ENSG00000124593, DEF8, AC087289.5, PCOLCE-AS1, PPIH, MIR6747, SNU13, ZBTB32, PPP1R3D, CYP2E1, SEL1L2, UBE2R2, PFAS, PRPF39,
AC145207.7, HERC2, AC099684.3, TMEM131, MIR4323, FAT1, CROCCP1, MUTYH, OTULIN-DT, KRTCAP2, FAM171A1, TOM1, MID2, TRAF1, NELFE, PPM1J, H2BW2, TCTA, ENSG00000237301, MED30, TMEM74B, SEC13, RPL36AP37, SETD6, LINC01451,
TXNL4B, SIM2, BRME1, CHD3, PPP1R14B, PRORSD1P, ITPRID2, HMCN1, RBMXL1, AL392172.1, TSPAN31, ISM2, ULK3, ENSG00000282728, MIR126, FAF1, MIDN, NSL1, ENSG00000279372, THAP3P1, FAM120AOS, EIF2AK1, ATF4, LOC124902280, PLEKHG2,
SNORD14E, ASNS, MYL6B, NUDT19, VAC14, PABPC5, LOC105373974, BCL6, IMP3, KMT2C, ENSG00000272647, AL512625.2, YIPF6, SP5, EXOC6B, NOXA1, PTPRK, MIR6763, ENSG00000279725, LIX1L, CLCN6, KDM6B, MOB3A, PHF2, SRA1,
PTGDS, DAZL, RNU1-103P, ZNF182, AAMDC, TMOD1, TVP23B, RIPOR2, SARS2, LTB4R, SNORA17B, AC069148.1, KRTCAP3, ENSG00000251535, MIR6508, BMI1, AL035425.2, WDR83OS, SKP1, CCDC28B, KAT6B, ENSG00000235084, C2CD3, RHOBTB3, SHARPIN,
ENSG00000279329, ENSG00000228624, AL158152.2, COX17, MTA3, SS18L1, ENSG00000215368, PSMD7-DT, ERBB3, ENSG00000247199, CSRP2, CNRIP1, SLC2A13, LRRC37A5P, SNRNP70, AP001412.1, AC002128.1, TIPIN, ENSG00000263620, AJ239328.1, ARMC9, PRKRA, ENSG00000277986, ENSG00000251604, MARK1,
ENSG00000226200, MIR6881, ENSG00000239670, EIF2AK4, PTPRO, ZBED5-AS1, TMEM25, AC008875.1, GJD4-AS1, AC022144.1, SCN4A, AC004803.1, BMP8B, ADAMTSL4, KAT7, SH2B1, SEMA4C, PAEP, SEC24D, MMS19, H1-0, RNF227, ENSG00000280426, SAMM50, H2BC26,
TIAL1, MAP4K4, ZNF185, AP5S1, SMC1A, ENSG00000272523, RPP38-DT, PIPOX, ABL2, MAP3K5, SNAPC5, RAP2B, AP001469.2, ARID1A, RPL10AP6, ENSG00000173366, RCOR2, NAGK, CAPN2, GLTC1, GDNF, CD63-AS1, ZIC2, TTLL4, ENC1,
ENSG00000245552, PHC2, ENSG00000261582, ENSG00000282718, TRABD-AS1, ANKRD17, ENSG00000281873, FBXO33, FSIP2, RBM27, COL5A1, ADAMTS17, ENSG00000240050, TMEM39B, GRIN1, PGK1, DAZAP1, GPR161, RPUSD4, IRF9, AXIN2, NR1H2, ING4, ENSG00000281348, KTN1-AS1,
OSBPL8, RAB8B, SEPHS1P6, MRPS34, IARS1, GNAI2P2, NKAPP1, ENSG00000197744, BTRC, PIK3R1, TOMM7, CASP8AP2, UBE2B, CIC, SZRD1, SEL1L3, GEMIN7, ENTPD3-AS1, MIR153-1, SLC4A8, TSN, AL031186.1, ISOC2, SCYL1, SEZ6,
THEM6, CAMSAP2, SLC39A8, AP2M1, ARCN1, EPN1, ENSG00000245768, LINC00667, TBL1XR1, ABHD17B, LOC122526780, PITRM1, AL596094.1, MRPS31, C10orf143, AL691403.2, TUBA1B, RGS20, HSF2BP, ROR1, LARP1B, PPP1R3F, MAX, PTMS, GATA5,
CYP2T1P, ARFGEF3, ENSG00000259424, EPHB4, NME2, SNORA10, LY6E, ATOX1, AL021707.1, APPBP2, TEX14BP, ZNF687, NMUR1, EIF3D, ZBTB17, PSD2-AS1, RBM27-POU4F3, ERC1, SEMA4A, ENSG00000231313, ACO1, GLIPR1L1, EP300-AS1, LOC644269, DYRK4,
ZCWPW1, TGS1, LPCAT3, SET, EBLN3P, SLC47A1, RMI1, GLRB, IRGQ, GCFC2, TIMP1, RPS24, CCDC150, FADS1, NPRL3, MSANTD3, ENSG00000273025, ENSG00000263345, ALKBH2, NALT1, PLCH2, GPSM2, FOXP2, MICOS13, STOX2,
ISCA2, DDX31, RABGAP1L, NOTCH4, NADK2, FBXW8, CNOT6, AURKB, PACS1, SEPTIN5, ADORA2A, DCAF15, ZBED5, TMEM117, MIR3138, CES2, RRAGD, ENSG00000273658, MIR2355, PITX3, SNORD23, CALM3, RN7SKP175, TJP2, FOSL2,
PCSK1, ATF7IP, SHMT2, SUDS3, URGCP, SPAG8, HECTD1, SLC48A1, MAP1LC3B, ZC3H6, AF129075.2, OBSL1, RCN2, AC112220.2, LINC02722, EPCIP-AS1, SEC22A, MTO1, STRAP, WAPL, MAF1, TSPAN4, PLPPR2, DDX21, DPP8,
POFUT2, ENSG00000267799, SSR3, MTA1, ENSG00000240180, LINC01775, ZFP69B, LONP1, PYY, MORF4L1, AC018653.1, MCEE, RNF180, ENSG00000253242, MARCHF10, NXPH3, POMK, BANP, HELQ, ZNF514, NDUFB9, FFAR3, LGALS3BP, ENSG00000272888, FTCD,
AC040934.1, A2M-AS1, RPL21P45, PLIN3, PSMA5, AL162274.2, CEBPA-DT, HELZ2, YY1AP1, ENSG00000229947, PLEKHD1, CFAP298, HCRTR1, CACNG8, ENSG00000267416, ATP6V0E1, VGLL4, SAMD4A, CMC4, DHX35, H1-10, PARK7, FBXL2, C7orf57, DDX5,
BROX, PDE1B, MNX1-AS2, SMNDC1, UBA5, ENSG00000239911, UBE2Z, ADPGK, XKRX, ENSG00000221081, MBTPS2, SLC26A11, LINC00945, LYNX1, RTN4RL1-AS1, PRDM12, FAM24B, CFAP54, AC125257.2, ATAD3C, FAM21EP, RAI2, FTSJ1, WNT5B, ENSG00000233806,
JAK2, PRPF8, AC024592.1, COLGALT1, ARVCF, RNY1, MOAP1, AC115618.1, RCAN2-DT, ARID3A, CBR3-AS1, IDI1, ABHD14B, SCAF8, AC005224.1, ENSG00000273654, ABCB10, AC092295.1, SMARCA4, SLC6A12-AS1, AL353708.1, CCDC157, FRAT2, ZNRD2, AKR1E2,
DPH3, RPS26, ENSG00000241990, MMP16, USP9X, LSG1, AC009126.1, ARFIP2, HAX1, FUZ, CLSTN3, MRPL55, LEPROT, STK40, EP400P1, ATN1, RITA1, RARS1, AL021707.3, RPL39L, S100A10, DARS2, LMTK3, ENSG00000231294, CSE1L,
MARCHF4, UBIAD1, DNAJB9, SMAP1, LOC100129434, CIDEB, C1QTNF12, ENSG00000279283, IREB2, TARBP1, ENSG00000279340, SNHG15, MIR186, ACSL4, STXBP5L, KRTAP10-6, TMEM210, TEX52, ATAD3A, DSCAM, BACC1, WASL, SNHG25, ANGEL1, STIP1,
CCAR1, TALDO1, NDUFB5, CFAP69, SBNO1, PPARG, TSPAN2, ZBTB21, SLC8A1, MIR1827, NAGPA, GNAQ, PRDX1, DIP2B, TMEM18-DT, FBXO3, OSTM1, NSG2, MTIF2, MIR16-2, ENSG00000236065, RRM1, MAS1L, SNRPA1, XPOT,
SLC22A17, WDR38, ENSG00000227036, DCAF11, UBQLN1, YAF2, H2AC7, DAPK2, HERC1, CCDC154, DCTN2, SPRTN, NFX1, ENSG00000268543, KHK, PRNP, ATG101, SYNE1, ENSG00000256925, NDST2, KLHL2, AL359182.1, COA5, C17orf75, POU2F2,
TRAF6, TRBJ2-7, PTAR1, WDR62, RSRC2, GNAL, TIGIT, MOSPD2, FGF13, SRM, ERO1B, SMC3, ENSG00000223774, THUMPD2, CPEB1-AS1, UBBP4, EIF1, EXOSC10, ENSG00000272562, ISLR, LSM14B, LAS1L, MESTIT1, BRAT1, VPS36,
C19orf12, ENSG00000279227, UTS2B, SHISA4, PCED1A, RXYLT1, PDCD7, DVL2, LEPR, AKAP12, PRPH, MMAB, COQ4, GNA15, TOGARAM1, PIK3CD-AS2, ZBTB7A, NUP58, RALBP1, HOOK2, FRMPD1, WDR26, ZNF473-AS1, GPBP1, CORO7,
ISG20, TXNDC12, DCXR, SOX21, MED19, SP7, MIR375, MRPS5, POLD4, TCP1, LRCH3, EML5, PKN1, ORAI2, HACD2, PIP4P2, SPHK1, FARS2, BTG2-DT, DYNC2H1, RMDN2, ENSG00000230521, WNT10A, L3MBTL3, ENSG00000228839,
ENSG00000271977, ENSG00000266441, SLC27A3, CALML4, MYH9-DT, TUBE1, AC022154.1, AC002064.1, MATR3, GPX4, ENSG00000273782, FES, PIP4K2B, NBPF1, HOXB-AS3, DHX32, SMIM26, ENSG00000196096, TBC1D14, WDR45, SDHA, BRIX1, RAD23B, ILF3-DT, SCD,
JUNB, FBLL1, ICE1, NQO2, HPS4, KSR2, MIR3663, EIF2D, NOTCH3, ADRA2A, ARHGAP1, ZC3HAV1, REV3L, ZEB1-AS1, MRPS24, ZNF461, DCAF13, NID1, IGFBP3, RNU6-866P, ENSG00000248925, ZNF75A, PSMD4, ACO2, RBM25,
AC092675.2, AC005229.4, COX6CP12, CCT3, TNNC1, SOD1, LINC00689, CERCAM, WEE1, YBX3, PNMT, CRYBA2, CHIC1, THAP10, ENSG00000267048, ZBTB44, KCNIP2, KBTBD8, ENSG00000258186, ENSG00000231162, TPRA1, CSNK2B, ENSG00000261147, FNDC10, CIDECP1,
CPSF1, COG1, NPB, CUL2, AC233728.1, DOCK6, CTBP1-AS, MRM3, SLC33A2, FAM174B, ENSG00000255508, HOXD10, ARHGEF11, ZNF503, PNPLA6, ENSG00000204352, TMEM11, SVIP, CXorf65, C1QL1, TIGD7, MTMR2, ENSG00000249673, ENSG00000235174, BAX,
OXNAD1, HNRNPF, TMEM200B, ENSG00000279444, TLE3, ENSG00000250600, AC027088.1, RPA2, GNB1L, TBC1D16, MPHOSPH10, ARHGAP6, HRH1, LOC124905349, ITGA3, HTR4, AC068473.5, RANBP1, CCM2, CD68, B3GALNT2, ATP1A1, ZNF780A, AL138885.2, ADAMTSL5,
ENSG00000273734, ZMYM4, KLC2, TTLL1, CDC37, PRDX4, ULBP1, MST1, MIR1180, MCOLN1, SLC12A9, AC005329.2, LOC100288123, CACTIN, CIDEA, ABCA7, CDKL3, TEF, JUP, TOX-DT, FAM50A, GGN, SEMA3D, ENO1, LYL1,
NRARP, PHF5A, RPL7AP77, AL356488.2, TUFT1, SLC25A25, RAB32, SLC25A16, FOXN3-AS1, ITGB7, ITPR2, ENSG00000186369, ARL6IP6, SNORD38A, RPL34P31, RPL7AP8, LPGAT1, TIAM1-AS1, PLPP5, ENSG00000205622, AL356859.1, PAWR, DUSP26, NDUFB4, AC005597.1,
METTL17, EIF5, MIEF2, IDH1, STK24, ARRB2, NHSL2, TRABD, GAS5, GFAP, NT5DC1, MPP2, ARAP1, GCHFR, ANKRD6, CDKN2AIP, MIR4743, TEX22, IL20RA, HOXB8, FAM117A, SYP-AS1, GSPT1, ERCC6L, SPTAN1,
MYH16, SNORA14B, ADCY2, ENSG00000259784, NDRG4, TMEM86B, PDAP1, YBX2, PGGHG, ENSG00000236333, FOXRED2, ENSG00000176700, AC080013.5, ENSG00000266953, ZC3H18, COMMD10, MIR4304, PABPC5-AS1, ARHGEF2, ENSG00000263551, RPS6KB2, IGHD2-8, KCNC4, RAB27B, ENSG00000227195,
HSD52, PSMB1, ING5, STX16, MAN2A2, AF038458.2, TMEM123-DT, KCNQ1OT1, VGF, NDUFA10, DYRK2, SLX4IP, ZDHHC21, TUT1, HPN, RIMKLB, MAK, C21orf58, LIPA, DAZAP2, SIK3, RHOT2, CPE, PER1, USF2,
RRP7BP, ENSG00000279536, HCN3, FANK1, CDKN2A, TMSB15A, NOL8, ENSG00000278982, ENSG00000258790, ECE1, CTTN, WWC3, DLST, ASAH2B, NTHL1, NPC1, SRSF1, FLCN, CPNE1, HIPK3, TM4SF5, ALKBH7, GPM6B, LINC00886, ENSG00000254791,
KCNMB4, SPACA9, AC007881.3, AL590714.1, OLA1, COX16, KCTD15, ENSG00000272205, CMBL, DPP7, MYL12A, AP000347.2, LEF1-AS1, ENSG00000264538, POR, C10orf53, RCOR1, HSP90B1, SNORD15B, CCDC85C, NUDCD3, ENSG00000261514, ARMCX3, RBM8A, NSD1,
ARHGEF10L, USP39, SNX17, NXF3, SNORD54, ACADS, MRNIP-DT, YRDC, NR2F6, AL049597.2, ECD, KIAA1328, IPO13, ENSG00000223843, PRDM10, RRAGC-DT, ENSG00000225386, AC006947.1, LNPK, NLGN4X, RAB29, RPS20, CYB5A, ENSG00000283590, HOXA10-AS,
NCOA6, NDRG1, ITM2B, SFXN3, AC005920.1, ZMYM5, DHCR7, SLC35F3, ZDHHC7, AL359764.1, GET3, EXOC2, ENO1P1, LINC00662, AKAP19, CABP1, CUX1, CEP43, MIR200CHG, SP3, TEFM, TRPV2, RPS16, RNF224, RNVU1-14,
SSC4D, ABHD6, SLC25A29, ARFGEF2, FER1L4, SRRD, RNA5SP122, STKLD1, ANPEP, MTF1, PSMB10, GABBR2, SNRNP25, CRTAP, SELENOS, GRAMD1A, CARD9, ENSG00000273155, BRF2, RPS15AP19, AP000936.1, ENSG00000277602, TREX2, RHNO1, GJC1,
PPP1R18, DLG3, CYBC1, ZBTB45, HEATR1, SLC2A1-DT, ACY1, SLC41A1, AC008608.2, SYVN1, PAAF1, PFN4, RBM42, INO80E, ENSG00000276949, PPAN-P2RY11, SMAD3, WDR18, CUL3, TUBB4A, SNORD60, ZSWIM6, CHMP3, DDX19B, REX1BD,
UBQLN4, SNORD57, TP53BP2, SEMA6B, ENSG00000258655, PARD3, ARB2A, WIF1, FGD5-AS1, ZCCHC4, RBAK-RBAKDN, TMED9, PTPRG-AS1, PCLO, FBXO21, CCDC47, USE1, MIR6835, ADAMTS7P1, SMG5, PIGA, PTOV1, TRPM2, MELTF-AS1, GGCTP1,
GIPC1, HSPBAP1, SLC35F6, NUP214, RPL19P9, ENSG00000260851, SH3GLB1, FOXD3, ENSG00000255507, QARS1, INPP5A, AMD1, SRRM3, ENSG00000274269, TRAPPC8, DDX59, STIM2, CAV2-DT, ANKLE2, DBP, SACK1A, RPL31, PKIA, KCNH1, AL353771.1,
NDUFC2-KCTD14, RGL1, ENSG00000237077, HPS5, C17orf58, ARPC1B, STAB1, AC125494.1, SH3D19, AC009088.3, ENSG00000241889, FASTKD4, BLOC1S5-TXNDC5, BAZ1B, FOXD1, CDC25B, DGLUCY, ENSG00000233966, RPS5, EFHD2, AC005786.2, BOLA3, PDCD10, STEAP2-AS1, PEPD,
AFF1, MBOAT2, RAB11FIP5, AC244453.2, ENSG00000256500, PAQR5-DT, C18orf32, MYO18A, UNKL-AS1, BRF1, PPA2, PITPNA-AS1, AC027031.2, TCTN3, ENSG00000232098, GALNS, ZNF607, PERM1, WSCD1, DONSON, MYO1D, TPM3P9, FOXJ1, TFDP1, MATCAP2,
ENSG00000255700, ZNF75D, LINC02882, STK11IP, ENSG00000271214, CEP170, TRA2B, RHPN2, NEURL1, AC023790.2, AC068205.1, ESYT1, PPP1R16A, ITPRIP, RPL26, RNF126, ENSG00000266445, TRIOBP, HSD11B1-AS1, MIR7155, AJUBA, MIR6075, PAGR1, PTEN, MIR203A,
CCDC137, NR1D2, ENSG00000256902, GALNT2, ZNF593, R3HDM4, SMG7, ARHGAP8, ITGB1-DT, NAPA, RNA5SP390, ANKRD13B, FKBP11, EIF4E3, ENSG00000278872, ENSG00000258017, IER2, ALAS1, ADRB1, DUS1L, SARS1, TSLIG3C, CTNNB1, SEPTIN3, USP21,
BTBD1, ADAMTS7P3, NADSYN1, INCA1, AKR7A2, EML4, ENSG00000276570, ENSG00000175170, JADE2, RBP5, AP001062.3, ENSG00000272931, ACTG1, FAM120C, H3-3B, CASTOR1, LIG1, CIZ1, MIR4733, RMRP, AP3M1, TVP23A, EGR2, SAMD11, ATP6V1E1,
FAM222B, SHPRH, PROSER3, ENSG00000258427, ENSG00000253968, SEMA3F, ABCG4, GRM3, ENSG00000273345, H3-3A, CENPE, SH3BGR, ANKHD1, MIR6891, MVP, LRRC7, GNA11, AC139887.3, GAL3ST1, SCNN1D, PTPA, UBTF, EIF3H, TMEM51, LHX4,
AC004148.1, HAMP, MTHFR, TTBK1, TEKT1, NCAM1-AS2, ENSG00000279407, RAVER1, CERKL, BACH2, GPR107, TFAM, PRKCQ-AS1, TMCO6, PECR, HMGXB3, UBE2Q1, ENSG00000239809, MRPL49, STAT3, APOBEC3C, RAD1, MBOAT7, LRRC8B, MVD,
POLR3G, PSME2, DEDD, ITPR3, LOC375196, TARBP2, PRELID1, CCNYL1, DOLK, LINC02762, MYH9, ANO4, TMEM242, NFS1, FRG1-DT, SCUBE2, PLXNA2, LRRC47, ADD2, SGSM3, MED13, AC105094.2, GPR158, ENSG00000170919, RAB11FIP2,
TEP1, ELOC, ODAD2, PPAN, MIR3934, CFAP65-AS1, DDX54, TMPRSS3, PIWIL4-AS1, TMEM267, TANAR, MIR5088, SH3GL1, GET4, CDS2, TTLL5, RPF2, TMPRSS4, OXLD1, TMLHE, SAT1, AL512288.1, IRX4-DT, CENPW, TUBGCP3,
NUP155, METTL6, SEPTIN7, ALOX12B, SYCE1, AL691432.2, GPI, MED14, NUTM1, MRPS30-DT, ALDH18A1, ENSG00000258210, POLG-DT, BNIP1, RASSF3, AC022098.4, CYP39A1, LRPPRC, YBX1, ZMYND15, ENSG00000233028, AXIN1, MUC12, ATP7B, ZNF227,
SNHG12, PNN, NELFB, DNASE1L1, ENSG00000227755, AC068724.1, ADSS1, LOC124901355, TPI1P2, LRRC15, GABARAPL2, LEF1, VPS52, APRT, SLC16A10, ATP13A1, ATL2, ZC3H4, KDELR3, CAST, CD79A, RIPPLY2, ZBTB1, PDIK1L, AL157400.5,
SCAMP1, ARV1, HBEGF, SERF2, HCFC1, CDC45, DUSP16, ENSG00000267980, POLR3C, ENSG00000269151, DYNLL1, SLC25A37, LINC02658, TCF7L1, AC004156.1, ENSG00000283580, HEBP1, YIF1A, HACE1, CFAP157, TMEM121B, RNF138, BLTP3B-DT, FKBP10, UNC80,
PRKDC, KCNIP1, PYGM, P3H3, RBBP4, ENSG00000270344, SLC17A9, ESRP2, CCER2, NANS, YWHAZ, GCAT, FGD1, PRPF19, CCKBR, ENSG00000259164, AC091588.1, LINC02251, HOMEZ, PLIN4, SYNJ2, RAB13, RASGRP3, IST1, TFE3,
ENSG00000270982, PEX1, LOC100128906, SASH3, PNCK, DPY19L3-DT, USP1, SNORA72, CDK2AP2, MGRN1, INTS14, EPS8, MYADM, SHTN1, PROX1, MSRB3, CREBRF, VIM, ZNF768, AC068722.2, CYB5R3, COL4A1, PRRG4, TPST2, UBXN2A,
AK2, CLPB, DXO, ATPSCKMT, ENSG00000234043, ENSG00000235554, AC012442.2, PRCC, MXD1, KCNH5, ENSG00000265008, MED17, RNF220, CARMIL3, MDM4, ENSG00000237864, AC108102.1, NDUFAF3, BCAR3, DNAJC4, LY6G5B, CARMIL1, AC091849.2, REXO1, ENSG00000253395,
PCSK2, FSCN2, GEMIN8, ENSG00000144455, NAT9, EMP3, STK25, ENSG00000259413, SNORD37, SOX6, ANAPC2, POPDC1, MIR1279, SEMA6A, FANCG, ANKHD1-DT, SLC7A5-AS1, CCND3, GRB10, PFKFB3, ENSG00000258924, ENSG00000232065, HAR1B, IRS1, ENSG00000227644,
MIR6893, PABIR1, ARPC4, LPAR1, KCTD18, AC245884.1, PSME4, RASGEF1B, DPY19L3, DGKK, ZNF354C, CNPPD1, AL157888.1, ATP5MG, HOXA7, SNORD102, ENSG00000276431, MFHAS1, DOCK7, SNX33, CAPN14, MTFR2, SNORA33, RPL7, SOX18,
ORMDL1, TNRC18, RPL27A, ENSG00000273066, GNAO1-DT, ENSG00000226954, COPS3, SEPTIN11, CUTC, ANGPTL4, B3GAT1-DT, FGD4, SCARNA2, CELA2B, GRIN3B, LACTB2-AS1, RPP38, ENSG00000105793, FFAR4, MIR299, FRA10AC1, SAR1A, FBXL19, CCDC159, POP1,
FBF1, CARMIL2, LIPG, RRP8, ILK, TCAP, RAC2, UBAP2L, REXO4, SLC2A8, ZC3H14, CAMK2G, C8G, NDUFB10, AC005387.2, LOC105369147, RNASE11, SMOX, ENSG00000229862, MIR6783, PARP6, TBC1D5, CHGA, AP000547.3, PABIR3,
FHIP2B, LY6K, TTPA, GTF3C3, ENSG00000259869, C9orf163, NTRK1, RAPGEF1, HDAC10, CDKN1B, LINC03048, RWDD3-DT, DEF6, MAEL, ENSG00000279569, AL139246.5, WWP2, AC079031.1, MIMS1, VTN, ANKRD34C-AS1, SKOR1, LAMC2, SMAD1, MIR15B,
NRF1, COL19A1, RPRM, ELOA, AC092757.3, TSPAN9, LSM7, LOC105378933, ENSG00000253258, RENBP, ZNF410, ENSG00000258677, ADCY4, ENSG00000213204, HOXB3, HAS3, MRRF, SLC16A2, SHLD1, TMEM187, YWHAG, ENSG00000258539, PHF3, BCL2L13, ENSG00000262660,
MAPKAPK5-AS1, TSPAN3, SLC31A2, ENSG00000260233, TRIP4, EVI5L, ENSG00000229036, EXOC3L4, PRDM8, MICU1, ENSG00000215146, MANEA-DT, WAPL-DT, KATNB1, CTSC, ENSG00000184012, FBXW5, AC073314.1, BATF3, SPAAR, CISD3, AL158211.3, UBXN8, MIR3621, RCOR3,
STMN1, RAB18, ZNF462, SLC36A4, ENSG00000182814, ENSG00000272921, EXOSC3, NTMT1, DTD1, AC013394.1, ENSG00000245322, ZNF821, TOP2A, EHD1, CAPN12, CDK5RAP3, RASAL2, UACA, SARM1, APC2, TKT, ENSG00000215878, PSMD11, ASAH1, PKM,
PPARA, ARMCX2, ENSG00000206549, VASP, MAFB, FBH1, SAMD5, CDH23, LIPT1, ENSG00000249149, ENSG00000232265, CDK7, LRATD1, VSTM2B, LINS1, MTRR, TBC1D2B, SLC2A5, HBP1, PDGFB, RPS6KA4, HILPDA, CHMP5, TMX2-CTNND1, SLC22A23,
PDZD2, TANGO2, ACSM3, VDAC1, ENSG00000226803, DEK, HNRNPM, FABP5P3, ENSG00000277502, ENSG00000203709, FAM120A, MNX1, DPY19L2P1, ENSG00000233918, ENSG00000224430, ENSG00000239831, TUBGCP2, TNNC2, MKX, AC008569.1, ANKRD26, AL138899.1, FBLIM1, PI4K2B, DGAT2,
VSNL1, PCNX4, ENSG00000230415, CRADD, KCNH2, ENSG00000231304, CNN3, SSNA1, ENSG00000261606, CD9, CLIP4, MPP1, CCDC88B, ARPC5L, ADGRA2, TCTN1, COL18A1-AS2, C1QBP, LATS2, FBXW4, WNT5A-AS1, ARID2, GNB3, HINFP, TRIP13,
HAL, IGSF11, ZYX, PPP1R13B-DT, ENSG00000219881, CSNK1E, PREPL, SNORD18B, RPL5, ADISSP, ECH1, CMTM7, DNAJA3, PTPRZ1, ANO8, KRI1, GRIN2A, MIR4512, TTC9-DT, FKBP4, TRIR, SUN2, DDR1, MTMR14, RNU6-2,
PTCH1, IGHMBP2, MIR3613, TAGLN3, ENSG00000236540, FAM131C2P, ACER2, TIMP3, MIR6858, ENSG00000226900, ZNRF2, HHEX, PLCL2, MKKS, SOCS5, WNT7B, ENSG00000244331, RBM4, MAFK, CCZ1B, EDN2, EPHX1, KRT8P32, SCAF11, COX20,
MIR9-1HG, GABARAP, KIF22, RAB30-DT, TRAPPC1, PTPMT1, MIR921, MSL2, DTWD2, TIMM8A, NAMPT-AS1, ENSG00000257582, PINX1, FUT8, ECI1, SNORD35A, SEZ6L2, ERFL, DGKE, SMARCD3, DCP1A, IKZF5, IL6R, SIRT2, CA2,
VPS26B, PABPN1, MDK, ZNF764, C17orf107, CYP26A1, AR, ALKBH3, PLXNA3, ELOVL2, PAK4, JOSD1, PRR16, ENO2, ENSG00000237753, C11orf68, UCK1, TIAM2, NFYC, DNAJC9-AS1, ENSG00000259341, MIR4522, GMPSP1, JKAMP, GDPD2,
AL160006.1, ENSG00000237854, PRPF40A, HMG20A, LINC01635, ENSG00000236603, TMEM41A, EIF4H, KIAA0930, SLC7A6OS, SLC35A5, IDUA, FPGS, EPHX4, NOP35P1, ATP6AP1-DT, C10orf88, AP1S2, ZNF571-AS1, ZPBP, CCNY, PA2G4, ENSG00000224441, SAMD8, KDF1,
HACD1, SPTBN1, GNAT1, NAPG, ANKRD36BP2, GPR137, BHLHE40, HNRNPC, BHLHA15, ENSG00000236773, GFUS, IP6K1, AQP4, KAT14, SEPTIN8, AP001453.1, GPR37, VCF2, PLK1, TMA7, SLC4A11, PHLPP2, PDGFA, NECTIN2, ENSG00000254680,
KLHL22, UFL1, AC010980.1, NPR3, NPR2, GFER, CCDC183, FAM3C, MCRIP1, AC004825.2, SPTSSB, WASHC2A, PTPRU, MTMR3, HIPK1-AS1, LRP11, ENSG00000230185, RNU6-711P, GLS, PFDN5, SAV1, ENSG00000213120, ENSG00000279140, AL662884.1, IER5,
ENSG00000227097, MRPL12, LMTK2, NXPE3, SNORD14C, HTR5A, ENSG00000270604, ACVR1, SRRM2-AS1, KIAA1614, SRI, SEPSECS, GSTA4, GDF9, ENSG00000231920, AC009961.1, RGS3, ENSG00000214145, MGAT2, RGS9BP, DPH2, FOXP4-AS1, FXN, ENPP7, WDSUB1,
HMGB1, GYPC, ISLR2-AS1, STK11, AK5, MYB, PPM1B, LOC105374655, DUS2, CWC27, AIP, ENSG00000224505, DUT, SKAP2, EIF3E, ABCB9, JMJD7, DPH6, LINC01194, ENSG00000237265, LIN37, LRRC57, GRB7, ZNF26, ENSG00000267760,
OSBPL9, IDH1-AS1, ENSG00000273004, ARHGEF6, AL589739.1, SREK1, TMEM231, DKFZP434A062, HSPD1, AC100778.3, ENSG00000280187, ADAMTS1, RPS18P12, MTHFD1, HOXA11, GTF2IRD1, DPP3, MICF, ENSG00000215067, PODXL2, GNE, DPYSL4, SLC35B1, ARPC5, LINC01511,
ANP32A, PEF1, TSSC4, MOB1B, RPL27, ALG3, EPM2A-DT, NPTX1, ZNF775, APEX1, MIR3187, MED26, AC084864.1, AC098614.1, MRPL18, IRF2BPL, IL17D, PALM2, ENSG00000268790, PPP1CB, FAHD2A, TPMT, ACADL, ENSG00000233656, AL132642.1,
SUCLG2-DT, ADGRB2, EEPD1, LINC01671, ENSG00000271335, PHYHIPL, ENSG00000254308, PELO-AS1, ANP32B, PRPSAP1, SGO1, PPP1R9B, TRIM13, PLEKHM1, RHBDF1, EIF2B5, SMIM29-AS1, SLC12A2, BLVRB, AL445685.1, FAM169BP, MTF2, DYRK1A, ENSG00000230091, ARMCX4,
RUSC1, PRORP, PTPRD, EXOC8, LPAR5, PRRC2B, GTF3A, ENSG00000237004, PUM2, GATC, MUC3A, ENSG00000262703, ZMYM6, LINC01467, ENSG00000141979, SPATA41, MRPL39, TMEM234, AKT1S1, RGS7BP, ZKSCAN7, ZSCAN2, TP53I11, H2BC11, AL513542.1,
SSBP4, VRK2, AL359710.1, CDC27, ZNF830, C19orf38, C19orf47, LRIT1, PABIR2, UCHL1-DT, GRM6, PSMD5, PLPP2, TTC36-AS1, ACCS, PPP1R35-AS1, EIF2S3B, OFD1, PPRC1, IL12A-AS1, DBNDD2, LRP3, KRCC1, CRTC3, ST8SIA1,
DCPS, ENSG00000258569, MIR124-3, AKAP7, SFPQ, RPS27, MIR6779, TMEM14A, HMGN1, TMEM225B, VPS13D, RPS9, KXD1, SDR39U1, EPC2, NFASC, RPL26P30, CWC25, MAP7D3, ENSG00000275674, FJX1, TSNAX, SPRED2, MAPRE3, POGZ,
ERG, ENSG00000252139, ENSG00000253954, ENSG00000279613, ENSG00000254678, NT5DC2, DCUN1D3, LMNB2, SF3A3, ENSG00000224906, KHNYN, MRC2, NUP188, IGSF9, CKS2, KDM4B, CIMIP4, SNORA63B, ALDH1A2, NXF1, WASHC2C, ENSG00000260927, ETV2, FOXJ3, MAGI2,
CCNI2, SHISA3, MED29, ENSG00000250432, PNRC1, EIF5A2, USP43, PTCH2, PATL2, MIR6752, H2BC12, RPL22, FZD6, ZNF747-DT, SPTBN4, AC106874.1, AL136301.1, STAG1-DT, SNORD21, HEXD, G3BP1, ENSG00000232104, TUNAR, GSTP1, SPON2,
TYSND1, ENSG00000184220, ENSG00000156273, TRIO, ZNF295-AS1, SNORA24, ERCC6L2, SQSTM1, TAFA2, WNK1, F12, ENSG00000272297, AL354892.1, CELF1, SMG9, SLC46A2, TELO2, ELAVL2, NIN, LYRM1, EPN2, NANOS3, ENSG00000181222, SCYL3, NFATC4,
UNC5A, TENM3, DOHH, ENSG00000261303, FYB2, EEFSEC, HSBP1, AC097358.2, CYP1B1, GPRIN2, HERC4, AC011474.2, ZMAT1, CEP350, VPS54, ENSG00000279422, GON4L, EHD3, SLC68A1, AFAP1L2, DRAM1, AC034102.6, DNM2, FAAH, CENPP,
UBE2H, SCARNA12, GCN1, OCIAD1-AS1, MAPK3, PKNOX1, ENSG00000279886, GPRC5B, MLST8, PTPN18, MIR762HG, ARHGEF17, DHTKD1, GOLGA2P5, MIR4674, BTBD7, PSEN2, LCN8, SCGN, LINC01201, NPW, FAM217B, AC016257.1, AGRN, CAP1P2,
ANGEL2, CCNB2, LINC00473, C4orf36, SEC61B, NUDT14, INA, FIGN, INKA2, RFX2, EZR, CRYBG1, H1-3, AL049796.1, TAF5L, TOMM20, ENSG00000256594, PHETA1, AC008736.2, FNDC8, RAP1GAP, CDC42EP3, IQSEC3P2, SHISAL2A, HIP1R,
KLHL21, MAN2B1, ACOT7, MIR7151, CERS1, DNAJA2, MTCO1P3, LOXL1, RPS27L, AL023881.1, H4C16, LHX1, SNORA73A, DEAF1, RPS23P8, GIT2, H3C12, ABHD11, BTF3, THAP4, ENSG00000260742, PLEKHF1, CNNM4, CLU, SEPTIN9,
RNF215, TTC13, ENSG00000262302, RNU4-1, MIR3065, ADAT2, EML2-AS1, GSTM3, ATAD3B, CRTAC1, PVALB, CMTR1, ENSG00000266865, PRXL2B, ENSG00000231856, RBM18, SRCIN1, ELK1, TRIM17, CPEB1, ACOT11, ZNF74, DDAH2, FERMT1, AC015912.3,
TTLL13, PDE8B, MIR7-3, WDR7, ALKBH5, ENSG00000256349, THAP8, RAB5IF, YPEL1, ENSG00000278531, AKAP17A, ENSG00000282840, KCNAB2, ENSG00000233613, AC022113.1, PAPSS2, CCDC3, LOC389199, DOCK8, NRXN2, CATSPERD, AC104964.2, ABR, OGDHL, SERPINE2,
BEX3, CTSD, AC005696.1, TLX2, HLA-B, AC093512.1, RARA, ENSG00000245970, MAST4, NACC2, AC129510.1, MANSC1, ENSG00000235910, YWHAE, COMMD8, RAB30, PCNT, ENSG00000272853, GARRE1, PPA1, NSUN2, RTTN, RAB24, AL844908.2, FADD,
SUB1, CDH20, CFL1, ENSG00000272752, RPS18P5, ABCC9, METRNL, USP31, PLEK2, TAPBP, PINLYP, ZNF892, NUP98, ZNF207, PRDM10-DT, PPAT, FMNL1, AKIRIN2, LSM1, DNAJA2-DT, MRPL15, SREK1IP1, TMEM116, FOXA2, DENND5A,
NCAPD2, OTULIN, ENSG00000255642, BET1, COCH-AS1, ENSG00000257808, AC007384.1, HLA-DMA, TMEM51-AS1, LINC02396, ENSG00000224550, MAP2K1, AC005288.1, EARS2, PANK1-AS1, MAP2K4P1, ARHGEF39, UNC79, EPHB6, ENSG00000064489, SLC2A9, NTAN1, LIMS1, TINF2, EIF4E2,
LOC286083, TMEM60, MYO18B, AC108449.3, RWDD3, STMP1, RCN1, TRIM4, UXT, RAB33A, ROMO1, ENSG00000159712, AK6, ZFYVE21, TEX36, ARHGAP27, AKAP8L, ASPNAT, CTDNEP1, WDFY3, DPH5, SEPTIN4-AS1, NLGN1, PSMD6, SNORD14A,
PDCL3, ENSG00000261793, DNAJA4, STAG3L5P, UBE2D3, SEPHS1, DLX2-DT, TXN, C22orf46P, SLC22A3, CHMP2B, ZNF711, XPO6, CPD, ENSG00000233483, HSPA8, MAGI3, TWNK, GGNBP2, CLHC1, MYL6, ENSG00000273217, SPEF2, TRAP1, AK9,
GPR157, TM2D1, MAP2K2, SF1, SLC45A3, ZNF575, TDRD6-AS1, SMURF1, MIR4479, EPHA4, DPH3P2, ENSG00000249494, TRPC5, TNFRSF8, MAML1, SMC4, GYG1, MIR200A, MINAR1, PPP1R35, STOML1, ENSG00000237863, DENR, COA1, ATRAID,
MIR93, CIMIP2C, RMND5A, PHF8, LMAN1L, UFD1, ENTREP3, CISD2, FBXO38, ENSG00000254732, DOCK7-DT, NUP35, SIRT3, CALM1, G6PD, ARMC2, AC027277.2, ASB16-AS1, LRRD1, SYT10, MIR4513, NR1I2, ANKRD63, OS9, UQCRH,
ZBTB14, ZNF511-PRAP1, DNAH14, KLLN, H2AZ2-DT, TOX4, TOMM6, AC132872.1, PPP2R2C, SNRNP40, ENSG00000203321, ENSG00000226747, ID2, SH3KBP1, GABBR1, TMEM232, AVL9, CCDC8, ARMH4, PKDCC, GEMIN5, DENND4B, AC004528.1, SECTM1, ECSIT,
TTC7A, ENSG00000254887, PTPRN2, ENSG00000232412, MAMDC4, ENSG00000236153, PGAP2, GNAS, STAG2, ACTR1B, AL138995.1, ENSG00000249360, FGF18, SLC38A2, BCL7C, HAPSTR2, ENSG00000235189, ABCC3, INAFM1, CBX2, HS1BP3, KDM1A, CCDC88A, AL592166.1, KIDINS220,
SNX21, UPF2, FAAP24, MIR4747, FBXO36, LINC02609, CLDN15, UBE2J2, LRRC49, ENSG00000266824, C22orf15, KIAA0319L, HAGLR, LOC124903852, IL17REL, AL360268.2, BCL2L2, FYRD1, PPID, ENSG00000246877, TIA1, ENSG00000283108, BLACE, GLT8D2, CHN1
